Organism: Homo sapiens
Source: Gene Ontology annotations
Aspect: biological process
Evidence codes: IEA electronic annotation; IGI genetic interaction; ISS sequence or structural similarity

Genes annotated directly (2):
- ECRG4 (ECRG4 augurin precursor): involved in, IGI with UniProtKB:D4A540-PRO_0000415564 (occurs in hypothalamus) PMID:20233222
- TNFSF11 (TNF superfamily member 11): involved in, IEA; ISS PMID:19940926

GO term: positive regulation of corticotropin-releasing hormone secretion
Any process that activates or increases the frequency, rate or extent of the regulated release of corticotropin-releasing hormone from a cell.
Identifier: GO:0051466
Synonyms: positive regulation of corticotropin-releasing factor secretion; positive regulation of CRF secretion; positive regulation of CRH secretion; up regulation of corticotropin-releasing hormone secretion; up-regulation of corticotropin-releasing hormone secretion; upregulation of corticotropin-releasing hormone secretion
Parent terms: is a regulation of corticotropin-releasing hormone secretion; is a positive regulation of peptide hormone secretion
Regulates: positively regulates corticotropin-releasing hormone secretion
